Organism: Homo sapiens
Source: ChEA3 tissue library, liver
Content: genes co-expressed with the factor in samples of this tissue

Co-expressed genes (300):
FBXO16, DUS2, ZNF410, ORC3, CSNK1A1P1, RP11-507K12.1, IQCC, OBI1, MNAT1, POT1, LRIF1, HSPA14, DONSON, INCA1, RAD17, ZNF569, MED8, IFT38, SASS6, RIOK2, CNOT10, AC002985.3, MICAL2, NOP14, SMIM26,
TBCE, DPH5, ARPC4-TTLL3, RBAK-RBAKDN, CDC123, NUP107, CFAP20DC, JAKMIP3, APIP, TMEM209, EIF2B2, DHX40P1, CWC15, SPTLC1, AIMP1, ZSCAN32, PUS7, TMF1, ZNF622, MPHOSPH6, RNF25, E2F5, PALB2, MRPL47, NOL10,
ERCC8, LRRC23, ZNF572, HSPA4, PARG, OR4A6P, INTS14, NAE1, CSNK2A1, YRDC, PMF1-BGLAP, KTI12, ZBTB49, MED6, MLH1, BMS1, ZHX1-C8orf76, ZNF143, FAM161B, ZFP69, CTC-260E6.2, EIF1P7, ZNF567, RPL7L1, RCC1,
SMG8, NUP37, GALNT11, ZNF23, TMEM258, MAP9, INMT-MINDY4, RP3-369A17.6, CHURC1-FNTB, AC007969.5, LARP7, SPAG7, CBY1, RNF2, THAP9, TAF1A, FAM53C, COP1, CEBPZ, CCDC181, RMP64, ZNF404, RPS9P1, TMEM87A, RNGTT,
GLRX3, PRELID2, VIPR2, H2ACP1, PBDC1, RP11-366N18.5, PRPF4, RP11-286B5.1, C3orf38, RP11-983C2.1, CCDC138, AF254982.2, RP11-12D5.6, RP13-483F6.2, ELP3, MED27, RP11-683L23.6, COPS2, RP11-14J7.1, RP4-800O15.3, RP11-427G18.1, OR10R3P, BCCIP, SAAL1, RP11-417D4.1,
RP11-578F21.13, TBX20, ZNF140, RRP36, ABC9-43961700F1.1, AC004866.1, AC005042.1, AC006133.3, AC006499.9, AC007322.5, AC008622.1, AC008641.1, AC009121.1, LINC03052, AC010086.5, AC010154.2, AC010518.3, AC011380.1, AC012363.1, AC015818.6, AC016734.1, AC018902.1, AC022210.1, AC023274.4, AC026449.1,
AC027124.3, AC055866.1, AC063956.1, AC063956.2, AC069157.1, AC069499.1, AC073130.2, AC091304.1, AC098784.1, AC104581.1, AC105009.1, AC107399.1, AC126407.1, AC137675.1, AF196972.10, AL049872.1, AL135842.1, AL138751.1, AL158839.1, AL162426.1, AL356135.1, AP001888.1, BPY2DP, CDY11P, CDY12P,
CDY13P, CDY14P, CDY17P, CDY23P, CDY2B, CDY3P, CDY5P, CDY8P, CDY9P, CH17-184J24.2, CH17-184J24.3, CH17-184J24.4, CH17-184J24.5, CH17-220P3.1, CH17-220P3.2, CH17-220P3.3, CH17-223I5.10, CH17-223I5.7, CHEK2P4, COTL1P2, CR759815.1, CR847794.1, CT476828.15, CT476828.7, CT476828.8,
CTD-2031P19.4, CTD-2526L21.2, CTD-3093M3.1, CTD-3216D2.4, DASS-23B5.2, DASS-397D15.5, DEFB108A, DEFB114, DLGAP5P1, DNAJC19P2, DNAJC19P3, DUX4L1, DUX4L2, DUX4L21, DUX4L3, DUX4L5, DUX4L6, FABP5P13, FAM90A22, FCF1P9, GU182339.6, GU182343.5, GU182353.5, GU182354.3, GU182354.5,
GU182355.5, GU182358.3, HCG19P, HLA-N, HSFY6P, HSFY7P, HSFY8P, IGHD1-1, IGHD1-14, IGHD1-20, IGHD1-26, IGHD1-7, IGHD1OR15-1A, IGHD1OR15-1B, IGHD2-21, IGHD2OR15-2A, IGHD2OR15-2B, IGHD3OR15-3A, IGHD3OR15-3B, IGHD4-11, IGHD4-17, IGHD4-23, IGHD4-4, IGHD4OR15-4A, IGHD4OR15-4B,
IGHD5-12, IGHD5-18, IGHD5-24, IGHD5-5, IGHD5OR15-5A, IGHD5OR15-5B, IGHD6-13, IGHD6-19, IGHD6-25, IGHD6-6, IGHD7-27, IGHV1OR16-2, IGHVII-15-1, IGHVII-62-1, IGHVII-65-1, IGHVIII-22-2, IGHVIII-5-1, IGHVIII-67-2, IGKV2D-19, IGKV2D-36, IGKV3D-34, IGLV3-31, IGLVI-42, IGLVVII-41-1, KB-1582A10.2,
KRT18P53, KRTAP9-10P, KSR1P1, LL22NC03-23C6.15, MICG, MRPS16P3, MTCO1P56, MTCO2P3, MTND1P1, MTND2P3, MTND3P3, MTND4LP19, MTND6P1, NDUFA5P7, NEK4P1, NMTRS-TGA3-1, OR11H2, OR1M4P, OR2N1P, OR2U2P, OR4A42P, OR4K13, OR51C4P, OR8I1P, PNPLA4P1

Transcription factor: ZNF670 (zinc finger protein 670)
